microRNA set: glutaminyl-peptide cyclotransferase activity
Species: Homo sapiens
Database: miEAA, miRPathDB GO Molecular function mature

microRNAs (2):
- hsa-miR-4293
- hsa-miR-4786-5p
